# hsa-miR-629

Organism: Homo sapiens
Source: Harmonizome dataset TargetScan Predicted Conserved microRNA Targets
Set type: microRNA
Association: target gene-microRNA associations predicted using conserved miRNA seed sequences
Measurement: association by computational motif search

microRNA 629. microRNAs (miRNAs) are short (20-24 nt) non-coding RNAs that are involved in post-transcriptional regulation of gene expression in multicellular organisms by affecting both the stability and translation of mRNAs. miRNAs are transcribed by RNA polymerase II as part of capped and polyadenylated primary transcripts (pri-miRNAs) that can be either protein-coding or non-coding. The primary transcript is cleaved by the Drosha ribonuclease III enzyme to produce an approximately 70-nt stem-loop precursor miRNA (pre-miRNA), which is further cleaved by the cytoplasmic Dicer ribonuclease to generate the mature miRNA and antisense miRNA star (miRNA*) products. The mature miRNA is incorporated into a RNA-induced silencing complex (RISC), which recognizes target mRNAs through imperfect base pairing with the miRNA and most commonly results in translational inhibition or destabilization of the target mRNA. The RefSeq represents the predicted microRNA stem-loop. [provided by RefSeq, Sep 2009] (NCBI Entrez Gene Database, 693214)

Genes (194):
LETMD1, TSHZ1, TEAD4, CALD1, PRRG1, CTNS, YY1, TRIL, PLEKHA6, TCF4, SLC25A3, UBE2E3, EIF2A, CD24, HSPB2, FZD3, SUSD5, MRPL50, CDH11, HDAC5, PSMA2, KRT40, CBLL1, KLLN, RSRC2,
CTR9, ZNF70, TPH2, RTN4RL1, SPIN1, LINC03122, NCAM1, OXSR1, CEP250, PRRT3, MAPK10, LAMP5, SLC31A1, LRP6, PKLR, ERAP1, FAF2, SPTBN4, CDIN1, TRAPPC8, BAALC, KCTD15, ATG5, STRN4, ZFP36L1,
TCAIM, BAGE3, PPP2R5B, NCS1, WBP2, BAGE2, SLC48A1, ALAD, HS6ST1, NRARP, ERMN, SCN4A, LSM12, PRADC1, DAZL, SLC25A23, MKRN2, CEP350, FNIP2, AGAP3, LZTS2, GMPPA, NFX1, EIF1AD, AP2M1,
SPTBN1, ZNF664, BRICD5, TMEM181, CD28, MBOAT2, NAV1, GLTP, MYH11, POLA1, TSPAN5, UNC5C, RFFL, USP54, TCF7L2, SMARCD1, KCNJ6, CDYL2, SPTB, TAL1, TPCN1, FNDC5, MTF1, SNAP91, THAP3,
NLGN3, SYT7, RBFOX1, BEND3, AZI2, AKAP13, ILF3, CS, UBN2, CACNA1E, IL13RA1, C1orf56, MORF4L2, FZD5, SP8, GRIA4, CUX1, ACVR2B, FZD9, MAPRE1, KLHL14, B3GNT3, AIF1L, ZIC4, SNX18,
NFE2L1, SOX5, YWHAZ, DAZ4, DAZ2, DAZ3, AUTS2, ZC2HC1C, DAZ1, IKZF4, CNBP, TSHZ2, UNC5B, TSPAN2, CTBP2, SYNC, CADPS2, RASAL2, MLLT6, TRERF1, TMEM184A, SH3KBP1, MAP9, LIMS1, L1CAM,
PHF8, MID2, BSN, JDP2, SLC8A1, CEP68, SPCS3, CRTAP, CPD, EEIG1, ZBTB7A, ATXN1, OPA1, SPRY3, NCOA3, SIX4, ATP6V0A2, PTCHD1, TNRC6C, SLC24A2, PRDM16, SLC6A17, IGF1, GAB1, DCP1A,
SELENOI, ZNRF3, DCC, POLH, SESTD1, LIN7C, SH3PXD2A, UNC80, SLC7A2, MXD1, RBBP4, NFAT5, BCL2, MOSMO, PTGIS, IGSF9B, BTRC, TNNI1, PGAP1

Link: http://www.targetscan.org/cgi-bin/targetscan/vert_70/targetscan.cgi?mirg=hsa-miR-629
